Organism: Drosophila melanogaster
Source: Alliance of Genome Resources disease annotations
Evidence codes: IEA electronic annotation

Associated genes (1):
- Lgr1 (Leucine-rich repeat-containing G protein-coupled receptor 1): implicated via orthology, IEA based on TSHR (Hsa)

Disease: familial gestational hyperthyroidism
A hyperthyroidism that is characterized by promiscuous stimulation of the thyrotropin receptor by the excess chorionic gonadotropin and that has material basis in heterozygous mutation in the gene encoding the thyroid-stimulating hormone receptor (TSHR) on chromosome 14q31.
Identifier: DOID:0081102
Parent terms: is a autosomal dominant disease; is a hyperthyroidism; is a Pregnancy Complications
